Relations of Homo sapiens RDH11 in curated interaction databases, through Pathway Commons

RDH11 interacts with ACE2 (BioGRID) [PMID 36057605]; ADIPOR2 (BioGRID) [PMID 35993436]; ATP5PF (BioGRID) [PMID 33961781]; BIRC3 (BioGRID) [PMID 30948266]; BLOC1S2 (IntAct/BioGRID) [PMID 21900206]; BRICD5 (BioGRID) [PMID 33961781]; BSG (BioGRID) [PMID 34709727]; C15orf48 (BioGRID) [PMID 27499296]; C3orf52 (BioGRID) [PMID 33961781]; CA12 (IntAct/BioGRID) [PMID 21900206]; CABCOCO1 (BioGRID) [PMID 33961781]; CCDC170 (IntAct/BioGRID) [PMID 30021884]; CCDC47 (BioGRID) [PMID 35271311]; CD3E (BioGRID) [PMID 33961781]; CD79A (BioGRID) [PMID 33961781]; CD81 (IntAct) [PMID 32900848]; CDK7 (BioGRID) [PMID 36042349]; CFC1 (BioGRID) [PMID 33961781]; CFTR (IntAct) [PMID 36012204]; CHRNA1 (BioGRID) [PMID 33961781]; CLEC4E (BioGRID) [PMID 33961781]; COMT (IntAct/BioGRID) [PMID 27173435]; COPB2 (BioGRID) [PMID 35271311]; COPG2 (BioGRID) [PMID 35271311]; COQ9 (BioGRID) [PMID 27499296].
RDH11 interacts with DCAKD (IntAct/BioGRID) [PMID 27173435]; DPEP1 (IntAct/BioGRID) [PMID 28514442, 33961781]; EP300 (BioGRID) [PMID 33742100]; ESYT1 (IntAct/BioGRID) [PMID 27173435, 35271311]; EVA1C (BioGRID) [PMID 33961781]; FN1 (BioGRID) [PMID 33961781]; GBA1 (IntAct/BioGRID) [PMID 27173435]; GGH (BioGRID) [PMID 33961781]; GINM1 (BioGRID) [PMID 26186194]; GOLGA7 (BioGRID) [PMID 33961781]; GOLT1B (BioGRID) [PMID 35271311]; HCCS (IntAct/BioGRID) [PMID 27173435]; HEPACAM2 (BioGRID) [PMID 26186194]; HLA-DMB (BioGRID) [PMID 33961781]; HLA-G (BioGRID) [PMID 33961781]; HNF4A (BIND) [PMID 14988562]; HNRNPL (BioGRID) [PMID 28611215]; HSCB (IntAct/BioGRID) [PMID 28380382]; HSPA1A (BioGRID) [PMID 32687490]; HSPA1B (BioGRID) [PMID 32687490]; HSPA7 (BioGRID) [PMID 32687490]; HSPA8 (BioGRID) [PMID 32687490]; HTR3C (BioGRID) [PMID 26186194]; ISG15 (BioGRID) [PMID 16009940]; ISLR (BioGRID) [PMID 33961781].
RDH11 interacts with ITM2C (BioGRID) [PMID 33961781]; KIF14 (BioGRID) [PMID 31586073]; LGR4 (BioGRID) [PMID 33961781]; LMBR1L (BioGRID) [PMID 31073040]; MAPT (IntAct) [PMID 35063084]; MCOLN3 (BioGRID) [PMID 26186194]; MOB3C (BioGRID) [PMID 37536630]; MYC (BioGRID) [PMID 29467282]; NCAPD3 (IntAct) [PMID 29028794]; NRG1 (BioGRID) [PMID 26186194]; NTRK1 (BioGRID) [PMID 25921289]; OTULINL (BioGRID) [PMID 31056421]; PANX1 (BioGRID) [PMID 34079125]; PCDHB3 (BioGRID) [PMID 33961781]; PCDHGB5 (BioGRID) [PMID 33961781]; PDGFRA (BioGRID) [PMID 33961781]; PGRMC1 (BioGRID) [PMID 35271311]; PICALM (BioGRID) [PMID 33961781]; PIGH (BioGRID) [PMID 33961781]; PLEKHA4 (BioGRID) [PMID 31091453]; PLTP (BioGRID) [PMID 26186194]; PMEL (IntAct/BioGRID) [PMID 28514442, 33961781]; POMK (BioGRID) [PMID 26186194]; PON2 (BioGRID) [PMID 26186194]; PRKCA (BioGRID) [PMID 33961781].
RDH11 interacts with PSEN1 (IntAct/BioGRID) [PMID 25959826]; PTCH1 (BioGRID) [PMID 33961781]; PYGM (BioGRID) [PMID 33961781]; RAB5A (IntAct/BioGRID) [PMID 31980649]; RHOA (BioGRID) [PMID 31871319]; RHOB (BioGRID) [PMID 34079125]; RHOJ (BioGRID) [PMID 31871319]; RNF4 (BioGRID) [PMID 29180619]; ROBO2 (IntAct/BioGRID) [PMID 21900206]; RRP1B (IntAct) [PMID 20926688]; RTN4 (BioGRID) [PMID 35271311]; SEC61B (BioGRID) [PMID 34079125]; SELENOF (IntAct/BioGRID) [PMID 29410696]; SEMG1 (BioGRID) [PMID 33961781]; SEMG2 (BioGRID) [PMID 33961781]; SERBP1 (BioGRID) [PMID 33961781]; SFTPC (BioGRID) [PMID 33961781]; SH3BGRL (IntAct/BioGRID) [PMID 31980649]; SPHK1 (BioGRID) [PMID 33961781]; SRPRB (BioGRID) [PMID 26186194]; SYT6 (BioGRID) [PMID 33961781]; TAP1 (IntAct/BioGRID) [PMID 30833792]; TECTB (BioGRID) [PMID 33961781]; TGFA (BioGRID) [PMID 33961781]; TGM4 (BioGRID) [PMID 33961781].
RDH11 interacts with TIPARP (BioGRID) [PMID 35439318]; TMEM106A (BioGRID) [PMID 33961781]; TMEM268 (BioGRID) [PMID 33961781]; TMEM31 (BioGRID) [PMID 32296183]; TMX1 (IntAct/BioGRID) [PMID 27173435]; TREML2 (BioGRID) [PMID 33961781]; TRIM28 (BioGRID) [PMID 29955894]; TRIM67 (BioGRID) [PMID 36215168]; TSPAN5 (IntAct/BioGRID) [PMID 26186194, 28514442, 33961781]; UBAC1 (IntAct/BioGRID) [PMID 26186194, 28514442, 33961781]; USP32 (BioGRID) [PMID 33961781]; WIF1 (BioGRID) [PMID 33961781]; ZACN (BioGRID) [PMID 26186194]; ZRANB1 (BioGRID) [PMID 35944360].